cardiac muscle tissue development
Danio rerio, Gene Ontology annotations

The process whose specific outcome is the progression of cardiac muscle over time, from its formation to the mature structure.

Identifier: GO:0048738
Synonyms: heart muscle development
Parent terms: is a striated muscle tissue development; part of heart development
Child terms with annotated genes: cardiac conduction system development (4); atrial cardiac muscle tissue development (3); ventricular cardiac muscle tissue development (5); cardiac muscle cell differentiation (42); cardiac muscle tissue morphogenesis (12); cardiac muscle tissue growth (12)
Aspect: biological process
Evidence codes: IBA biological aspect of ancestor; IMP mutant phenotype; ISS sequence or structural similarity

Genes annotated directly (14):
- cmlc1 (cardiac myosin light chain-1): acts upstream of or within, IMP PMID:18343897
- aplnra (apelin receptor a): involved in, ISS
- nr2f1a (nuclear receptor subfamily 2, group F, member 1a): acts upstream of or within, IMP PMID:30721228
- smad4a (SMAD family member 4a): acts upstream of or within, IMP PMID:27477184
- aplnrb (apelin receptor b): involved in, IMP PMID:17336906
- fer1l6 (fer-1 like family member 6): acts upstream of or within, IMP PMID:30516436 | involved in, IMP PMID:30516436
- sgcd (sarcoglycan, delta (dystrophin-associated glycoprotein)): acts upstream of or within, IMP PMID:16650823
- fhl1a (four and a half LIM domains 1a): acts upstream of or within, IMP PMID:29735270
- washc5 (WASH complex subunit 5): acts upstream of or within, IMP PMID:32417190
- synpo2la (synaptopodin 2-like a): acts upstream of or within, IMP PMID:20215401
- sgcg (sarcoglycan, gamma): involved in, IBA
- unc45b (unc-45 myosin chaperone B): acts upstream of or within, IMP PMID:17189627
- fgfr1a (fibroblast growth factor receptor 1a): acts upstream of or within, IMP PMID:18045840
- synpo2lb (synaptopodin 2-like b): acts upstream of or within, IMP PMID:20215401

Shown not to apply (1):
- smyd5 (SMYD family member 5): acts upstream of or within, IMP PMID:27377701

Further genes annotated to more specific terms (63):
ttn.1, gjd6, tbx5a, mylk5, alpk3b, rbm24a, lrrc39, mef2ca, adprhl1, chrm3a, myom3, mstnb, nr2f2, nppb, cav1, tbx1, gja3, rbfox1l, cyp26a1, hand2, fgf8a, septin15, ndrg4, nppa, mef2cb,
hmcn1, alpk2, rbfox2, klf2a, dpf3, fhod3b, isl1a, opa1, myocd, smarcd3b, fermt2, fhod3a, rbm24b, npr3, hs3st1l1, ogg1, cemip2, obscna, tbx20, pals1a, hey2, tcap, mylk3, npr2, pbx2,
tln1, nkx2-5, mybpc3, hdac1, klf1, myh7, npr1a, icam3, rnf2, mylka, nrap, nexn, vcp
